Organism: Mus musculus
Source: miEAA, miRTarBase mature

microRNAs (1):
- mmu-miR-297a-5p

microRNA set: Mfsd4
